Organism: Homo sapiens
Source: DSigDB
Evidence: ChEMBL activity

Targets (3):
- MAPT (microtubule associated protein tau): Potency 15848.9 nM
- RAB9A (RAB9A, member RAS oncogene family): Potency 3162.3 nM
- GFER (growth factor, augmenter of liver regeneration): AC50 778.0 nM

Compound: Pterostilbene
